microRNA set: GO0007093 mitotic cell cycle checkpoint
Species: Mus musculus
Database: miEAA, miRWalk GO mature

microRNAs (1):
- mmu-miR-15a-5p
